Organism: Homo sapiens
Source: Harmonizome dataset GO Molecular Function Annotations 2025
Set type: molecular function
Association: gene-molecular function associations from curated gene annotations
Measurement: association by literature curation

Genes (9):
POGLUT2, POGLUT3, GXYLT1, XXYLT1, GXYLT2, LARGE1, POGLUT1, LARGE2, RXYLT1

Gene set: UDP-xylosyltransferase activity
Catalysis of the transfer of a xylosyl group from UDP-xylose to an acceptor molecule. (Gene Ontology, GO_0035252)
Link: http://amigo.geneontology.org/amigo/term/GO:0035252
